# Hypoalphalipoproteinemia primary

Organism: Homo sapiens
Source: Enrichr library Rare Diseases AutoRIF ARCHS4 Predictions
Set type: genes associated with a disease
Resource: https://amp.pharm.mssm.edu/geneshot/

Genes (200):
C5, C3P1, UGT2B15, TMPRSS6, CYP27A1, SLC22A1, PLG, F5, MASP2, HSD17B6, KNG1, CYP2D6, MLXIPL, ACSM2A, HNF4A, RP4-608O15.3, FTCD, UGT1A1, APOA5, INHBC, ABCC6, CYP4A11, AMDHD1, ALB, SULT2A1,
ANGPTL3, FGL1, PON1, UGT2B10, ABCG5, CYP8B1, CYP4A22, DPYS, PIPOX, SERPINF2, FGB, SERPINA1, SLC22A7, SLC38A3, GCKR, FMO5, HABP2, APCS, C6, ITIH2, CFHR2, SEC16B, PC, RBP4, FGG,
CYP2C9, NR1H4, ADH4, RGN, RBP5, SLC28A1, A1BG, F12, NR1I2, CFHR5, ITIH3, APOH, PLGLB2, MST1, F11, BHMT, SLCO1B1, APOM, GJB1, SMLR1, ANG, APOC2, SLC2A2, MAT1A, APOC1,
TAT, HAO2, SERPIND1, HP, FMO3, PCK1, F2, AGXT, GLYCTK, ACOX2, ABCB4, SERPINC1, CYP2E1, HRG, CYP2C18, SERPING1, PLA2G12B, CYP2B6, SDS, HGD, ABCB11, CFH, HYAL1, HPD, ACOT12,
CYP2C8, SERPINA7, GLYATL1, ORM2, APOC4-APOC2, AFM, SERPINA4, POR, SERPINA5, PROS1, HGFAC, PAH, ITIH1, CFB, CFHR1, ALDH4A1, OTC, CFHR3, MTND4P20, OIT3, BAAT, CYP2A6, A1CF, PGLYRP2, FGA,
MST1P2, ADH1A, PRODH2, CFHR4, ADH1C, SLC25A47, NAT2, C4B, UROC1, SERPINA11, ARG1, C1S, CYP4F2, UGT1A4, UGT2B4, GBP7, DMGDH, AGXT2, APOC3, TDO2, C8A, C2, EHHADH, SLC10A1, G6PC1,
GLYAT, AGT, MBL2, HPX, HPN, ABCG8, BHMT2, PROC, SERPINA10, C8B, ADH6, C3, TMT1A, ACSM2B, C4A, GNMT, CFI, UGT1A3, C9, RP5-966M1.6, TF, HMGCS2, EPHX1, SAA4, ASGR1,
GYS2, AOX1, ADH1B, ITIH4, ACSM5, SARDH, CPN2, APOF, AKR1C4, F13B, CPB2, ORM1, APOA2, HAO1, ENTPD5, H6PD, VTN, F7, ASGR2, C4BPA, UGT2B7, HPR, AMBP, FCN2, F9
